Salivary Gland-macrophage
Homo sapiens, Enrichr library Tabula Sapiens

Set type: marker genes of a cell type
Resource: https://tabula-sapiens-portal.ds.czbiohub.org/

Genes (100):
- APOE (apolipoprotein E)
- AREG (amphiregulin)
- B2M (beta-2-microglobulin)
- BTG1 (BTG anti-proliferation factor 1)
- C1QA (complement C1q A chain)
- C1QB (complement C1q B chain)
- CCL3 (C-C motif chemokine ligand 3)
- CCL4 (C-C motif chemokine ligand 4)
- CD74 (CD74 molecule)
- CST3 (cystatin C)
- CTSB (cathepsin B)
- CTSD (cathepsin D)
- CXCL8 (C-X-C motif chemokine ligand 8)
- EEF1A1 (eukaryotic translation elongation factor 1 alpha 1)
- EIF1 (eukaryotic translation initiation factor 1)
- FAU (FAU ubiquitin like and ribosomal protein S30 fusion)
- FOS (Fos proto-oncogene, AP-1 transcription factor subunit)
- FOSB (FosB proto-oncogene, AP-1 transcription factor subunit)
- FTH1 (ferritin heavy chain 1)
- FTL (ferritin light chain)
- GPX1 (glutathione peroxidase 1)
- HLA-DPA1 (major histocompatibility complex, class II, DP alpha 1)
- HLA-DRA (major histocompatibility complex, class II, DR alpha)
- HSP90AA1 (heat shock protein 90 alpha family class A member 1)
- HSP90AB1 (heat shock protein 90 alpha family class B member 1)
- HSPA1A (heat shock protein family A (Hsp70) member 1A)
- HTN1 (histatin 1)
- HTN3 (histatin 3)
- IL1B (interleukin 1 beta)
- JUN (Jun proto-oncogene, AP-1 transcription factor subunit)
- KLF6 (KLF transcription factor 6)
- MT-ATP6 (mitochondrially encoded ATP synthase 6)
- MT-CO1 (mitochondrially encoded cytochrome c oxidase I)
- MT-CO2 (mitochondrially encoded cytochrome c oxidase II)
- MT-CO3 (mitochondrially encoded cytochrome c oxidase III)
- MT-CYB (mitochondrially encoded cytochrome b)
- MT-ND1 (mitochondrially encoded NADH dehydrogenase 1)
- MT-ND2 (mitochondrially encoded NADH dehydrogenase 2)
- MT-ND3 (mitochondrially encoded NADH dehydrogenase 3)
- MT-ND4 (mitochondrially encoded NADH dehydrogenase 4)
- MT-ND5 (mitochondrially encoded NADH dehydrogenase 5)
- NFKBIA (NFKB inhibitor alpha)
- PRB3 (proline rich protein BstNI subfamily 3)
- PRB4 (proline rich protein BstNI subfamily 4)
- PTMA (prothymosin alpha)
- RACK1 (receptor for activated C kinase 1)
- RPL11 (ribosomal protein L11)
- RPL12 (ribosomal protein L12)
- RPL13A (ribosomal protein L13a)
- RPL18 (ribosomal protein L18)
- RPL18A (ribosomal protein L18a)
- RPL19 (ribosomal protein L19)
- RPL21 (ribosomal protein L21)
- RPL28 (ribosomal protein L28)
- RPL29 (ribosomal protein L29)
- RPL3 (ribosomal protein L3)
- RPL30 (ribosomal protein L30)
- RPL32 (ribosomal protein L32)
- RPL34 (ribosomal protein L34)
- RPL35A (ribosomal protein L35a)
- RPL36 (ribosomal protein L36)
- RPL37 (ribosomal protein L37)
- RPL37A (ribosomal protein L37a)
- RPL38 (ribosomal protein L38)
- RPL39 (ribosomal protein L39)
- RPL41 (ribosomal protein L41)
- RPL7A (ribosomal protein L7a)
- RPL8 (ribosomal protein L8)
- RPL9 (ribosomal protein L9)
- RPLP1 (ribosomal protein lateral stalk subunit P1)
- RPLP2 (ribosomal protein lateral stalk subunit P2)
- RPS11 (ribosomal protein S11)
- RPS13 (ribosomal protein S13)
- RPS14 (ribosomal protein S14)
- RPS15 (ribosomal protein S15)
- RPS15A (ribosomal protein S15a)
- RPS16 (ribosomal protein S16)
- RPS18 (ribosomal protein S18)
- RPS19 (ribosomal protein S19)
- RPS2 (ribosomal protein S2)
- RPS20 (ribosomal protein S20)
- RPS21 (ribosomal protein S21)
- RPS23 (ribosomal protein S23)
- RPS24 (ribosomal protein S24)
- RPS27 (ribosomal protein S27)
- RPS27A (ribosomal protein S27a)
- RPS28 (ribosomal protein S28)
- RPS29 (ribosomal protein S29)
- RPS3 (ribosomal protein S3)
- RPS4X (ribosomal protein S4 X-linked)
- RPS6 (ribosomal protein S6)
- RPS8 (ribosomal protein S8)
- RPS9 (ribosomal protein S9)
- SRGN (serglycin)
- STATH (statherin)
- TMSB10 (thymosin beta 10)
- TMSB4X (thymosin beta 4 X-linked)
- TPT1 (tumor protein, translationally-controlled 1)
- UBA52 (ubiquitin A-52 residue ribosomal protein fusion product 1)
- VIM (vimentin)
